Organism: Danio rerio
Source: FishEnrichr library GO Biological Process GeneRIF Predicted zscore
Set type: genes predicted for the term from their co-expression with genes already linked to it

Genes (73):
- nme2a (NME/NM23 nucleoside diphosphate kinase 2a)
- opn4.1 (opsin 4.1)
- gatd3l (glutamine amidotransferase class 1 domain containing 3, like)
- inab (internexin neuronal intermediate filament protein, alpha b)
- cdkl1 (cyclin dependent kinase like 1 (CDC2 related kinase))
- irag2 (inositol 1,4,5-triphosphate receptor associated 2)
- cetn4 (centrin 4)
- pde6c (phosphodiesterase 6C, cGMP-specific, cone, alpha prime)
- aldh1a2 (aldehyde dehydrogenase 1 family, member A2)
- nusap1 (nucleolar and spindle associated protein 1)
- nrl (neural retina leucine zipper)
- foxj1a (forkhead box J1a)
- amh (anti-Mullerian hormone)
- daw1 (dynein assembly factor with WD repeats 1)
- bbs7 (Bardet-Biedl syndrome 7)
- cdc14aa (cell division cycle 14Aa)
- crb1 (crumbs cell polarity complex component 1)
- cntn1b (contactin 1b)
- slc17a7a (solute carrier family 17 member 7a)
- unc119a1 (unc-119 lipid binding chaperone a1)
- gnb1a (G protein subunit beta 1a)
- gja10b (gap junction protein alpha 10 b)
- elavl2 (ELAV like RNA binding protein 2)
- ahi1 (Abelson helper integration site 1)
- guca1ab.1 (guanylate cyclase activator 1Ab.1)
- aspm (assembly factor for spindle microtubules)
- ift54 (intraflagellar transport 54)
- ndrg1b (N-myc downstream regulated 1b)
- itgb8 (integrin subunit beta 8)
- opn1lw1 (opsin 1 (cone pigments), long-wave-sensitive, 1)
- rbp3 (retinol binding protein 3)
- six7 (SIX homeobox 7)
- slc6a9 (solute carrier family 6 member 9)
- cep72 (centrosomal protein 72)
- odad3 (outer dynein arm docking complex subunit 3)
- chrna6 (cholinergic receptor, nicotinic, alpha 6)
- drc4 (dynein regulatory complex subunit 4)
- mul2 (mitochondrial E3 ubiquitin protein ligase 2)
- rhol (rhodopsin, like)
- kif17 (kinesin family member 17)
- lrp2a (low density lipoprotein receptor-related protein 2a)
- crhb (corticotropin releasing hormone b)
- sema6d (semaphorin 6D)
- clstn1 (calsyntenin 1)
- aqp4 (aquaporin 4)
- cep290 (centrosomal protein 290)
- map9 (microtubule-associated protein 9)
- dzip1l (DAZ interacting zinc finger protein 1 like)
- ttll3 (tubulin tyrosine ligase-like family, member 3)
- pdha1b (pyruvate dehydrogenase E1 subunit alpha 1b)
- gnb5b (G protein subunit beta 5b)
- dnaaf11 (dynein axonemal assembly factor 11)
- dmrt1 (doublesex and mab-3 related transcription factor 1)
- cfap53 (cilia and flagella associated protein 53)
- dnaaf4 (dynein axonemal assembly factor 4)
- rnf213a (ring finger protein 213a)
- opn1lw2 (opsin 1 (cone pigments), long-wave-sensitive, 2)
- piwil2 (piwi-like RNA-mediated gene silencing 2)
- camk1gb (calcium/calmodulin dependent protein kinase IGb)
- prok2 (prokineticin 2)
- gsdf (gonadal somatic cell derived factor)
- abrab (actin binding Rho activating protein b)
- elovl4b (ELOVL fatty acid elongase 4b)
- prnpa (prion protein a (Kanno blood group))
- pgr (progesterone receptor)
- casp2 (caspase 2, apoptosis-related cysteine peptidase)
- sycp1 (synaptonemal complex protein 1)
- slc2a10 (solute carrier family 2 member 10)
- hs3st3l (heparan sulfate (glucosamine) 3-O-sulfotransferase 3-like)
- ift56 (intraflagellar transport 56)
- thrb (thyroid hormone receptor beta)
- rab6a (RAB6A, member RAS oncogene family)
- fscn2b (fascin actin-bundling protein 2, retinal b)

Gene list: opsin transport (GO:0036372)
